Organism: Rattus norvegicus
Source: Rat Genome Database disease ontology annotations
Evidence codes: ISO sequence orthology

Genes annotated directly (1):
- Ankrd17 (ankyrin repeat domain 17): ISO from OMIM; ISO from ClinVar PMID:25741868

Disease: CHOPRA-AMIEL-GORDON SYNDROME
This disease is an autosomal dominant disorder characterized by developmental delay and/or impaired intellectual development, speech delay, facial dysmorphism, and variable other features.
Identifier: DOID:9002816
Synonyms: ANKRD17-RELATED CONDITION; CAGS
Parent terms: is a Neurodevelopmental Disorders; is a Multiple Abnormalities
